microRNA set: AAUCUCA
Species: Sus scrofa
Database: miEAA, miRBase Seed family mature

microRNAs (1):
- ssc-miR-216
